DA8
Caenorhabditis elegans, Alliance of Genome Resources curated wild-type expression

Ventral cord motor neurons, innervate dorsal muscles

Identifier: WBbt:0004858
Parent terms: is a DA neuron; is a preanal ganglion neuron

Genes expressed here (38):
- ace-2 (Carboxylic ester hydrolase): (Nematoda Life Stage, in situ reporter) PMID:26705699
- acr-2 (Acetylcholine receptor subunit beta-type acr-2): (Nematoda Life Stage, in situ reporter) PMID:33378642
- ceh-100 (Homeobox domain-containing protein): (L4 larva Ce, expression assay) PMID:32814896
- ceh-17 (Homeobox protein ceh-17): (Nematoda Life Stage, immunohistochemistry) PMID:10887091
- ceh-18 (Homeobox protein ceh-18;POU domain protein): (L4 larva Ce, in situ reporter) PMID:32814896
- ceh-20 (Homeobox protein ceh-20): (L4 larva Ce, expression assay) PMID:32814896
- ceh-21 (Homeobox protein ceh-21): (L4 larva Ce, in situ reporter) PMID:32814896
- ceh-30 (Homeobox protein ceh-30): (L4 larva Ce, in situ reporter) PMID:32814896
- ceh-38 (Homeobox protein ceh-38;One cut domain family member): (L4 larva Ce, in situ reporter) PMID:32814896
- ceh-39 (Homeobox protein ceh-39): (L4 larva Ce, in situ reporter) PMID:32814896
- ceh-41 (Homeobox domain-containing protein): (L4 larva Ce, in situ reporter) PMID:32814896
- ceh-44 (Homeobox protein cut-like ceh-44): (L4 larva Ce, expression assay) PMID:32814896
- ceh-48 (One cut domain family member): (L4 larva Ce, in situ reporter) PMID:32814896
- ceh-58 (Homeobox domain-containing protein): (L4 larva Ce, expression assay) PMID:32814896
- ceh-74 (Homeobox domain-containing protein): (L4 larva Ce, in situ reporter) PMID:32814896
- ceh-82 (Homeobox domain-containing protein): (L4 larva Ce, in situ reporter) PMID:32814896
- ceh-88 (Homeobox domain-containing protein): (L4 larva Ce, in situ reporter) PMID:32814896
- ceh-89 (Homeodomain-only protein): (L4 larva Ce, expression assay) PMID:32814896
- cfi-1 (AT-rich interactive domain-containing protein cfi-1): (Nematoda Life Stage, in situ reporter) PMID:28677525
- cho-1 (High-affinity choline transporter 1): (Nematoda Life Stage, in situ reporter) PMID:26705699
- coq-8 (Atypical kinase coq-8, mitochondrial): (Nematoda Life Stage, in situ reporter) PMID:16412698
- cwn-1 (Protein Wnt-1): (Nematoda Life Stage, in situ reporter) PMID:19154732
- efn-2 (Ephrin RBD domain-containing protein): (Nematoda Life Stage, in situ reporter) PMID:23979582
- exc-7 (RRM domain-containing protein): (newly molted young adult hermaphrodite Ce, expression assay) PMID:32550450
- lin-41 (Protein lin-41): (Nematoda Life Stage, expression assay) PMID:35622497
- mab-5 (Homeobox protein mab-5): (Nematoda Life Stage, in situ reporter) PMID:35226663; (L4 larva Ce, in situ reporter) PMID:32814896
- mig-1 (Frizzled-4): (Nematoda Life Stage, in situ reporter) PMID:24139806
- nmgp-1 (Neuronal Membrane GlycoProtein): (adult hermaphrodite Ce, in situ reporter) PMID:34816431
- nsy-7 (Transcription factor nsy-7): (L4 larva Ce, in situ reporter) PMID:32814896
- rap-2 (small monomeric GTPase): (Nematoda Life Stage, in situ reporter) PMID:30063210
- ser-2 (G-protein coupled receptors family 1 profile domain-containing protein;Tyramine receptor Ser-2): (adult Ce, in situ reporter) PMID:28677525; (larva Ce, in situ reporter) PMID:28677525
- sra-36 (G_PROTEIN_RECEP_F1_2 domain-containing protein): (adult Ce, in situ reporter) PMID:28677525; (larva Ce, in situ reporter) PMID:28677525; 1 more
- unc-17 (Vesicular acetylcholine transporter unc-17): (Nematoda Life Stage, in situ reporter) PMID:26705699
- unc-4 (Homeobox protein unc-4): (L4 larva Ce, expression assay) PMID:32814896
- unc-53 (Adapter protein unc-53;Calponin-homology (CH) domain-containing protein): (Nematoda Life Stage, in situ reporter) PMID:12091307
- unc-62 (Homeobox protein unc-62): (L4 larva Ce, in situ reporter) PMID:32814896
- unc-8 (Degenerin unc-8): (Nematoda Life Stage, in situ reporter) PMID:33378642
- zfh-2 (Zinc Finger and Homeobox;Zinc finger homeobox protein 4;Zinc finger protein): (L4 larva Ce, expression assay) PMID:32814896
